# multiple anchor cells

Organism: Caenorhabditis elegans
Source: WormBase phenotype annotations

Animals contain more than one anchor cell. In C. elegans, presumptive ventral uterine cells undergo fate transformation and instead acquire the properties of an anchor cell (often due to defects in lateral signaling).

Genes whose perturbation gives this phenotype (22):
- adm-4 (Disintegrin and metalloproteinase domain-containing protein 17 homolog): (RNAi) WBPaper00026838
- ceh-20 (Homeobox protein ceh-20): (allele) WBPaper00028766
- ceh-22 (Homeobox domain-containing protein;Homeobox protein ceh-22): (allele) WBPaper00006440
- cki-1 (Cyclin-dependent kinase inhibitor 1): (RNAi) WBPaper00006209
- dsh-2 (DiSHevelled related): (allele) WBPaper00025200
- egl-43 (Zinc finger protein egl-43): (RNAi) WBPaper00028986
- ehn-2: (allele) WBPaper00001423
- gon-14 (HAT C-terminal dimerization domain-containing protein): (allele) WBPaper00006440
- gon-15: (allele) WBPaper00006440
- gon-16: (allele) WBPaper00006440
- hlh-2 (Helix-loop-helix protein hlh-2): (RNAi) WBPaper00024330; (RNAi) WBPaper00006303
- lag-2 (Protein lag-2): (allele) WBPaper00001423; (RNAi) WBPaper00024330
- lin-12 (lin-12/Notch intracellular domain): (allele) WBPaper00006440; (allele) WBPaper00024442; (allele) WBPaper00048649; 1 more
- lin-17 (Frizzled-4): (RNAi) WBPaper00005116
- mab-5 (Homeobox protein mab-5): (RNAi) WBPaper00028766
- mdt-29 (Mediator of RNA polymerase II transcription subunit 29): (RNAi) WBPaper00006438
- pop-1 (Protein pop-1): (allele) WBPaper00005116; (RNAi) WBPaper00005116
- sel-7 (Putative transcription factor sel-7): (RNAi) WBPaper00006438
- sys-1 (Beta-catenin homolog sys-1): (allele) WBPaper00006440; (RNAi) WBPaper00026603
- tir-1 (ADP-ribosyl cyclase/cyclic ADP-ribose hydrolase;NAD(+) hydrolase tir-1;Sterile alpha and TIR motif-containing protein 1): (RNAi) WBPaper00006438
- W10C8.17 (ncRNA): (RNAi) WBPaper00005116
- wrm-1 (Armadillo repeat-containing protein wrm-1): (RNAi) WBPaper00005116

Identifier: WBPhenotype:0001586
Parent terms: is a cell number increased
